Organism: Homo sapiens
Source: Probes & Drugs

Targets (16):
- RAD51 (RAD51 recombinase): biochemical pActivity 5.19
- BCL2L1 (BCL2 like 1): biochemical pActivity 4.3
- MAPT (microtubule associated protein tau): biochemical pActivity 4.9
- RORC (RAR related orphan receptor C): biochemical pActivity 4.6
- REP: biochemical pActivity 5.86
- BID (BH3 interacting domain death agonist): biochemical pActivity 6.4
- FTL (ferritin light chain): biochemical pActivity 4.5
- ALOX12 (arachidonate 12-lipoxygenase, 12S type): biochemical pActivity 4.75
- BCL2 (BCL2 apoptosis regulator): biochemical pActivity 4.9
- LEF: biochemical pActivity 5.1
- TGR: biochemical pActivity 4.5
- BCL2L2 (BCL2 like 2): biochemical pActivity 4.9
- DNAB: biochemical pActivity 4.8
- LMNA (lamin A/C): biochemical pActivity 4.5
- ALDH1A1 (aldehyde dehydrogenase 1 family member A1): biochemical pActivity 4.6
- BCL2A1 (BCL2 related protein A1): biochemical pActivity 6.22

Compound: MLS-0053105
